# retinitis pigmentosa 77

Organism: Mus musculus
Source: Alliance of Genome Resources disease annotations
Evidence codes: IEA electronic annotation; TAS traceable author statement

A retinitis pigmentosa that has material basis in mutation in the REEP6 gene on chromosome 19p13.

Associated genes (1):
- Reep6 (receptor accessory protein 6): implicated, TAS (Reep6<em1Ruch>) PMID:27889058 | implicated via orthology, IEA based on REEP6 (Hsa)

Identifier: DOID:0080350
Synonyms: REEP6-RELATED CONDITION; REEP6-RELATED DISORDERS; RP77
Parent terms: is a autosomal recessive disease; is a retinitis pigmentosa
